Organism: Rattus norvegicus
Source: Rat Genome Database disease ontology annotations
Evidence codes: ISO sequence orthology

Genes annotated directly (1):
- Fbln5 (fibulin 5): ISO from OMIM; ISO from ClinVar PMID:12189163

Disease: autosomal recessive cutis laxa type IA
An autosomal recessive cutis laxa type I that has material basis in homozygous or compound heterozygous mutation in the FBLN5 gene on chromosome 14q32.
Identifier: DOID:0070135
Synonyms: ARCL1; ARCL1A; autosomal recessive cutis laxa type 1A
Parent terms: is a autosomal recessive cutis laxa type I
